# PID_CIRCADIAN_PATHWAY

Organism: Rattus norvegicus
Source: MSigDB C2, Enrichment Map gene sets
Note: members projected from human orthologs

Genes (15):
Atr Bhlhe40 Bmal1 Chek1 Clock Cry1 Cry2 Csnk1e Nono Npas2 Nr1d1 Per1 Per2 Timeless Wdr5
